Organism: Homo sapiens
Source: Enrichr library Rummagene signatures
Set type: gene sets mined from supplementary tables of open-access papers
Resource: https://rummagene.com/

Labelled down (575):
A2M, A4GALT, ABCA6, ABCA9, ABCB1, ABCC1, ABCC3, ABCC9, ABCG2, ABI3, ABI3BP, ABLIM3, ACE, ACSL5, ADAM28, ADAMTS14, ADAMTS2, ADAMTSL2, ADAMTSL3, ADAMTSL4, ADAP2, ADGRE2, ADGRE5, ADGRF5, ADORA3,
ADRB2, AHNAK, AHNAK2, AIF1, ALDH1A1, ALOX5, ALOX5AP, AMPD3, ANGPT2, ANGPTL4, ANPEP, ANXA11, AOAH, APBB1IP, APLNR, APOC1, APOD, AQP1, ARHGAP18, ARHGAP27, ARHGAP29, ARHGAP30, ARHGAP45, ARHGAP9, ARHGDIB,
ARHGEF15, ARRDC2, ATF7, ATN1, ATP8B4, AXL, BAG3, BCL3, BDKRB2, BGN, BHLHE41, BLNK, BNC2, BTBD19, BTK, C1QA, C1QB, C1QC, C1S, C2, C3, C3AR1, C4A, C4B, C4B_2,
C5AR1, CACNA2D4, CALHM5, CARNS1, CASP1, CASS4, CCDC141, CCDC170, CCDC3, CCDC69, CCN1, CCN2, CCR1, CD109, CD14, CD163, CD180, CD248, CD300A, CD34, CD37, CD38, CD4, CD44, CD53,
CD74, CD84, CD86, CD93, CDCP1, CDH5, CDK18, CEBPD, CFB, CGNL1, CH25H, CHI3L1, CIITA, CLDN11, CLDN5, CLEC7A, CMKLR1, CNDP1, COL13A1, COL15A1, COL18A1, COL1A1, COL1A2, COL3A1, COL4A1,
COL4A2, COL6A3, COLEC12, CRACDL, CRYAB, CSF1, CSF1R, CSF2RA, CSF3R, CTSB, CTSH, CTSS, CX3CR1, CXCL16, CYBA, CYBB, CYP1B1, CYSLTR2, CYTH4, CYTIP, DAAM2, DAB2, DAPP1, DEF6, DENND3,
DEPP1, DIPK2B, DOCK5, DOCK6, DOCK8, DSP, DUSP1, DYSF, ECM1, EDN1, EGFL7, EGR1, EGR2, EGR3, EHD2, ELL2, ELOVL7, EMCN, ENG, ENPEP, ENTPD1, EPAS1, ERG, ERMN, ESAM,
EVI2A, EVI2B, F13A1, FAM107A, FAM124B, FAM20A, FBP1, FCER1G, FCGBP, FCGR1A, FCGR1BP, FCGR2A, FCGR2B, FCGR2C, FCGR3A, FCGR3B, FERMT3, FGD2, FGD5, FGL2, FGR, FHL5, FILIP1L, FKBP5, FLI1,
FLNC, FLT1, FLT4, FLVCR2, FMN1, FMNL1, FN1, FOS, FOSB, FOSL2, FOXF2, FPR1, FYB1, GADD45B, GAS6, GBP1, GBP2, GBP3, GFAP, GGT5, GIMAP1, GIMAP4, GIMAP5, GIMAP6, GIMAP8,
GLDN, GLIPR1, GLRX, GMFG, GPNMB, GPR160, GPR183, GPR34, GPR65, GPRC5A, GPSM3, GRAP, GRAPL, GSN, HAVCR2, HBA1, HBA2, HBB, HBD, HCK, HCLS1, HEYL, HIF3A, HIVEP3, HK2,
HK3, HLA-DMA, HLA-DMB, HLA-DOA, HLA-DQA1, HLA-DQA2, HLA-DQB1, HLA-DQB2, HLA-DRA, HLA-DRB1, HLA-DRB3, HLA-DRB4, HLA-DRB5, HMCN1, HMOX1, HRH2, HSPB8, HSPG2, ICAM1, ICOSLG, IFITM1, IFITM2, IFITM3, IGF1, IGFBP7,
IGSF6, IKZF1, IL10RA, IL13RA1, IL15, IL16, IL18, IL1R1, IL4R, IL6R, IL7R, INPP5D, IRAG2, IRAK3, IRF5, IRF8, IRS2, ISLR, ITGA1, ITGA11, ITGA8, ITGAL, ITGAM, ITGAX, ITGB2,
ITGB4, ITIH5, ITPKB, JAK3, JPH2, KANK3, KCNE3, KCNMB1, KCNQ1, KDR, KLF2, KLHL6, KNDC1, KYNU, LAIR1, LAIR2, LAMA2, LAMC3, LAPTM5, LAT2, LCP1, LCP2, LGALS9, LGALS9B, LGALS9C,
LMOD1, LOX, LOXL2, LRP2, LRRC25, LRRC32, LRRC55, LSP1, LST1, LTBP2, LTBP3, LUM, LXN, LYL1, LYZ, MACC1, MAFB, MAG, MAN1C1, MAP3K8, MAP7, MAST3, MGP, MICAL2, MLKL,
MMP28, MMRN1, MMRN2, MOG, MPEG1, MRC1, MS4A4A, MS4A4E, MS4A6A, MS4A6E, MS4A7, MSR1, MVP, MYADM, MYLK, MYO1D, MYO1F, MYOF, NBEAL2, NCF2, NCKAP1L, NCOR2, NDRG1, NFAM1, NFATC2,
NFIC, NFKBID, NLRP3, NNMT, NOSTRIN, NOTCH3, NPC2, NPL, OLFML2A, OLFML2B, OLFML3, OLR1, OSCAR, P2RY12, P4HA2, PAMR1, PAPLN, PAQR5, PARVG, PCDH12, PDGFB, PDGFRB, PDK4, PEAR1, PER1,
PIK3AP1, PIK3CG, PIK3R5, PLA2G7, PLB1, PLBD2, PLCB2, PLCG2, PLEK, PLXDC2, PLXND1, PNPLA7, PPP1R13L, PRDM1, PRELP, PRIMA1, PRKCH, PTAFR, PTGER4, PTGS1, PTPN22, PTPN7, PTPRB, PTPRC, PXN,
PYCARD, RAB20, RASGRF2, RASGRP3, RASL12, RBM47, RCSD1, RFTN1, RGS1, RGS10, RGS5, RHBDF2, RIN3, RIPOR1, RNASE1, RNASE6, RNASET2, RNF144B, ROBO4, RUNX2, S100A10, S100A11, S1PR3, SAMSN1, SASH3,
SCARF1, SCIN, SDS, SELPLG, SEMA3G, SERPINA1, SERPINA3, SERPINB9, SERPINE1, SERPING1, SH3BP5, SH3TC1, SH3TC2, SHE, SIGLEC10, SIGLEC11, SIGLEC16, SIPA1, SIRPB1, SIRPG, SLA, SLC11A1, SLC15A3, SLC16A3, SLC16A6,
SLC2A5, SLC31A2, SLC37A2, SLC38A11, SLC44A3, SLC49A3, SLC6A12, SLC6A16, SLC7A7, SLC7A8, SLCO2A1, SLCO2B1, SLFN5, SNED1, SOCS3, SP100, SP140, SP140L, SPI1, SPINT2, SPOCD1, SPP1, SRGN, SRPX2, SRRM2,
SSC5D, ST14, STAB1, STC1, STING1, STX16, STXBP2, SUSD2, SUSD6, SYK, SYNPO, SYNPO2, SYTL3, TAGAP, TAGLN, TAL1, TBXAS1, TCIRG1, TFCP2L1, TFEC, TGFB1, TGFBR2, TGM2, THBD, THEMIS2,
TIE1, TIPE3, TLR1, TLR2, TLR5, TM6SF1, TMC6, TMEM106A, TMEM119, TMEM144, TMEM176A, TMEM204, TMEM273, TNFRSF10A, TNFRSF10B, TNFRSF10C, TNFRSF10D, TNFRSF11A, TNFRSF1B, TNFSF10, TNS1, TNS2, TNXA, TNXB, TP53INP2,
TPP1, TREM2, TRPM2, TRPV2, TTN, TYMP, TYROBP, UNC13D, UNC5B, USP53, VAMP8, VASN, VAV1, VSIG4, VSIR, VWF, WAS, WASF2, WDFY4, ZBTB16, ZFHX3, ZFP36, ZFP36L2, ZMYND15, ZNF366

Set: PMC8253809-41467 2021 24168 MOESM6 ESM.xlsx-SD3a-Supplementary Data 3A Genes Down Regulated In PDOX Samples Compared To Matched Patient Tumors logFC -1 Adj P 0 05
Study: PMC8253809
